Organism: Homo sapiens
Source: MSigDB 2026.2.Hs, GO biological process

Members (11):
- TFAP2A (transcription factor AP-2 alpha)
- ACKR3 (atypical chemokine receptor 3)
- SEMA3A (semaphorin 3A)
- SEMA3F (semaphorin 3F)
- NRP2 (neuropilin 2)
- EGR2 (early growth response 2)
- PHOX2A (paired like homeobox 2A)
- TBX1 (T-box transcription factor 1)
- NRP1 (neuropilin 1)
- PLXNA3 (plexin A3)
- PLXNA4 (plexin A4)

Set: GOBP_PREGANGLIONIC_PARASYMPATHETIC_FIBER_DEVELOPMENT
preganglionic parasympathetic fiber development
Exact source: GO:0021783
